regulation of calcium ion-dependent exocytosis
Caenorhabditis elegans, Gene Ontology annotations

Any process that modulates the frequency, rate or extent of calcium ion-dependent exocytosis.

Identifier: GO:0017158
Parent terms: is a regulation of regulated secretory pathway
Regulates: regulates calcium-ion regulated exocytosis
Child terms with annotated genes: positive regulation of calcium ion-dependent exocytosis (1); regulation of calcium ion-dependent exocytosis of neurotransmitter (4); regulation of dense core granule exocytosis (4)
Aspect: biological process
Evidence codes: IBA biological aspect of ancestor

Genes annotated directly: involved in, IBA (11):
- cla-1 (Protein clarinet)
- DH11.5 (C2 domain-containing protein)
- snt-1 (C2 domain-containing protein;Synaptotagmin-1)
- snt-2 (Synaptotagmin 2)
- snt-3 (C2 domain-containing protein)
- snt-4 (C2 domain-containing protein)
- snt-5 (C2 domain-containing protein)
- snt-6 (C2 domain-containing protein)
- snt-7 (C2 domain-containing protein)
- sue-1 (C2 domain-containing protein)
- T27E4.1 (C2 domain-containing protein)

Further genes annotated to more specific terms (5):
- eat-17 (Rab GTPase-activating protein eat-17)
- pkc-1 (Protein kinase C;Protein kinase C-like 1B)
- rbf-1 (Rabphilin-1)
- tbc-2 (PH domain-containing protein)
- tom-1 (Lethal giant larvae homologue 2 domain-containing protein;V-SNARE coiled-coil homology domain-containing protein)
